Organism: Mus musculus
Source: Enrichr library miRTarBase 2017
Set type: experimentally supported targets of a microRNA
Resource: http://mirtarbase.mbc.nctu.edu.tw/

Genes (18):
Cxcr2 Dync2i2 Foxr1 Gla Loxl2 Mfsd2b Moap1 Mrpl43 Oip5 Pbld1 Pnpla3 Polr2l Prc1 Rab11fip1 Scml4 Stxbp2 Tceal8 Vwa7

Set: mmu-miR-453
